Gene-disease associations from all sources, text mining included, DisGeNET
Organism: Homo sapiens

Antithrombin Antigen Measurement: SLC38A1
Antley-Bixler Syndrome Phenotype: POR, FGFR2
Antral carcinoma: MDM2, TP53
Antral gastritis: BCL2, CXCL8, S100A8
Antral ulcer: PGC
Anus Prolapse: CAV1, PPP4C, FREM1
Anxiety disease: FGFBP3
Anxiety disorders and symptoms: CRHR1
Anxiety in pregnancy: HSD11B2, IGF2, H19-ICR
Anxious personality: ADORA2A
Aorta to right ventricle tunnel: ADO
Aortic Aneurysm, Familial Thoracic 2: ACTA2, STAMBPL1
Aortic Aneurysm, Familial Thoracic 6: ACTA2, STAMBPL1, ACTA2-AS1
Aortic Angiosarcoma: AMPH
Aortic aneurysm, familial thoracic 3: TGFBR2
Aortic aneurysm, familial thoracic 4: MYH11, NDE1
Aortic arch calcification: IFIH1
Aortic dissection rupture: ACAN, VCAN, ELN
Aortic intramural haematoma: SMUG1
Aortic sclerosis: CAD, CRP
Aortic tortuosity: SLC2A10
Aortic wall hypertrophy: AGT, CAT, MMP2
Aortitis Syndrome: NOS2, HLA-A
Aortopulmonary Septal Defect: ACTB
Aortopulmonary collateral arteries: PCYT1A, CERNA3
Apert-Crouzon Disease: FGFR2, TWIST1
Aphakia: FOXE3, PITX3, CRYAB, GRM5, CRIM1
Aphalangy of the hands: RECQL4
Aphasia, Acquired: L1CAM, PLAT
Aphasia, Ageusic: L1CAM, PLAT
Aphasia, Auditory Discriminatory: L1CAM, PLAT
Aphasia, Commisural: L1CAM, PLAT
Aphasia, Expressive: IFNG, IGFALS, PSEN1, SOD1, C9orf72
Aphasia, Functional: L1CAM, PLAT
Aphasia, Global: L1CAM, PLAT
Aphasia, Graphomotor: L1CAM, PLAT
Aphasia, Intellectual: L1CAM, PLAT
Aphasia, Mixed: L1CAM, PLAT
Aphasia, Post-Ictal: L1CAM, PLAT
Aphasia, Post-Traumatic: L1CAM, PLAT
